Hsp27 protein binding
Rattus norvegicus, Gene Ontology annotations

Binding to Hsp27 proteins, a lightweight heat shock protein.

Identifier: GO:0051008
Parent terms: is a heat shock protein binding
Aspect: molecular function
Evidence codes: IEA electronic annotation; ISO sequence orthology

Genes annotated directly (1):
- Gmeb1 (glucocorticoid modulatory element binding protein 1): enables, IEA; ISO
